# glycerol channel activity (GO:0015254)

Organism: Homo sapiens
Source: miEAA, GO Annotations indirect mature

microRNAs (52):
- hsa-miR-1236-3p
- hsa-miR-1277-5p
- hsa-miR-185-5p
- hsa-miR-3125
- hsa-miR-3159
- hsa-miR-3163
- hsa-miR-335-5p
- hsa-miR-370-3p
- hsa-miR-375-3p
- hsa-miR-3916
- hsa-miR-4641
- hsa-miR-4643
- hsa-miR-4753-3p
- hsa-miR-4789-3p
- hsa-miR-548a-5p
- hsa-miR-548ab
- hsa-miR-548ad-5p
- hsa-miR-548ae-5p
- hsa-miR-548ak
- hsa-miR-548am-5p
- hsa-miR-548ap-5p
- hsa-miR-548aq-5p
- hsa-miR-548ar-5p
- hsa-miR-548as-5p
- hsa-miR-548au-5p
- hsa-miR-548ay-5p
- hsa-miR-548az-5p
- hsa-miR-548b-5p
- hsa-miR-548bb-5p
- hsa-miR-548c-5p
- hsa-miR-548d-5p
- hsa-miR-548h-5p
- hsa-miR-548i
- hsa-miR-548j-5p
- hsa-miR-548n
- hsa-miR-548o-5p
- hsa-miR-548t-5p
- hsa-miR-548w
- hsa-miR-548y
- hsa-miR-559
- hsa-miR-615-3p
- hsa-miR-6515-3p
- hsa-miR-653-5p
- hsa-miR-6809-3p
- hsa-miR-6859-5p
- hsa-miR-6869-5p
- hsa-miR-6882-3p
- hsa-miR-6893-3p
- hsa-miR-8485
- hsa-miR-874-3p
- hsa-miR-877-5p
- hsa-miR-889-3p
